Dent disease 1
Rattus norvegicus, Rat Genome Database disease ontology annotations

A Dent disease that is characterized by manifestations of complex proximal tubule dysfunction with low-molecular-weight proteinuria, hypercalciuria, nephrolithiasis, nephrocalcinosis, and progressive renal failure and that has material basis in mutation in the CLCN5 gene on chromosome Xp11. Extra-renal involvement is absent.

Identifier: DOID:0081453
Synonyms: DENT1; DENT DISEASE TYPE 1; Hypercalciuric Urolithiasis, X-Linked; Nephrolithiasis 2; Nephrolithiasis, hypercalciuria, x-linked; Nephrolithiasis, Hypercalciuric, X-Linked
Parent terms: is a Dent disease
Evidence codes: ISO sequence orthology

Genes annotated directly (1):
- Clcn5 (Cl-/H+ antiporter 5): ISO from CTD; ISO from OMIM; ISO from ClinVar PMID:19546591
